Relations of Saccharomyces cerevisiae INO80 in curated interaction databases, through Pathway Commons

INO80 interacts with ADH1 (IntAct) [PMID 16429126]; ARF1 (IntAct) [PMID 16429126]; CCA1 (IntAct) [PMID 16554755]; CCT2 (IntAct) [PMID 19536198]; CDC73 (BioGRID) [PMID 26798134]; CTR9 (BioGRID) [PMID 26798134]; DEF1 (BioGRID) [PMID 26656161]; DSN1 (BioGRID) [PMID 21107429]; EAF1 (IntAct) [PMID 16554755]; FKH2 (IntAct/BioGRID) [PMID 11805837]; HAP2 (IntAct) [PMID 21179020]; LCD1 (BioGRID) [PMID 26798134]; LEO1 (BioGRID) [PMID 26798134]; NAB2 (BioGRID) [PMID 19840948]; ORC1 (BioGRID) [PMID 20595233]; PAF1 (BioGRID) [PMID 26798134]; RAD50 (IntAct) [PMID 16429126]; RPL5 (IntAct) [PMID 16429126]; RTF1 (BioGRID) [PMID 26798134]; SEM1 (BioGRID) [PMID 26656161]; SSA1 (IntAct) [PMID 19536198]; SSA2 (IntAct) [PMID 16429126, 19536198]; TAF1 (BioGRID) [PMID 12052880]; TAF12 (BioGRID) [PMID 12052880]; TCP1 (IntAct) [PMID 19536198].
INO80 interacts with TRA1 (IntAct) [PMID 16554755]; VPS72 (IntAct) [PMID 16554755].